regulation of monoatomic ion transmembrane transport
Rattus norvegicus, Gene Ontology annotations

Any process that modulates the frequency, rate or extent of the directed movement of ions from one side of a membrane to the other.

Identifier: GO:0034765
Synonyms: regulation of ion membrane transport; regulation of transmembrane ion transport
Parent terms: is a regulation of transmembrane transport; is a regulation of monoatomic ion transport
Regulates: regulates monoatomic ion transmembrane transport
Child terms with annotated genes: negative regulation of monoatomic ion transmembrane transport (85); positive regulation of monoatomic ion transmembrane transport (131); regulation of monoatomic anion transmembrane transport (6); regulation of monoatomic cation transmembrane transport (280)
Aspect: biological process
Evidence codes: IBA biological aspect of ancestor; IEA electronic annotation; IMP mutant phenotype; ISO sequence orthology

Genes annotated directly (8):
- Asic2 (acid sensing ion channel subunit 2): acts upstream of or within, ISO | involved in, IEA
- Calhm1 (calcium homeostasis modulator 1): involved in, IEA; ISO
- Gria1 (glutamate ionotropic receptor AMPA type subunit 1): involved in, IMP PMID:21613507
- Kcnc1 (potassium voltage-gated channel subfamily C member 1): involved in, IMP PMID:21541302
- Kcnj1 (potassium inwardly-rectifying channel, subfamily J, member 1): involved in, IEA
- Scn10a (sodium voltage-gated channel alpha subunit 10): involved in, IEA; ISO
- Stom (stomatin): involved in, ISO
- Wwp2 (WW domain containing E3 ubiquitin protein ligase 2): involved in, IBA

Further genes annotated to more specific terms (293):
Capn3 Ptger2 Mir499a Fkbp1a Mir1 Arc Npsr1 Mir192 Thy1 Mir24-2 Cacnb2 Cxcr3 Il4 Calm2 Kel Aplnr Cx3cl1 Bak1 Adrb1 Kcnab1 Wnk4 Kcnk16 Ffar1 Kcnab3 Prkd1
Ntsr1 Rapgef3 Trpc1 Stimate Kcnab2 Itgb3 Lhcgr Cemip Grm6 Bax Mir133a1 Grin2d Bpifa1 Kcne1 Slc36a2 Mir29b-3 Mir1a-1 Kcne2 Grin2a Gsto1 Prkce Kcnn2 Sumo1 Scn1b Gnb2
Nherf1 Slc26a6 Slc31a2 Prnp Mir26a1 Mtor Dhrs7c Kcnip4 Dmxl2 Bdkrb1 Kcns1 G6pd Dpp10 Mir103a2 Cacng1 Iscu Cxcl10 Xcl1 Kcne5 Kcnq1 Kcnj2 Osr1 Calm3 Calm1 Casq1
Ptger4 Ank2 Fbxo11 Tspan13 Hrc Pml F2 Kcnmb1 Mir200c Fxyd7 Cd63 Ptpn3 Kcnn4 Fgf13 Kiss1r Mir29b2 Atg5 Selenon Fhl1 Agrn Mir21 Slc26a9 Kcns2 Mir448 Commd1
Kcnip1 Ank3 Mir24-1 Sri Grin1 Bcl2 Gpr39 Ano6 Pla2g1b Vdac1 P2rx7 Trpc3 Cxcl11 Crbn Hamp Akt1 P2ry6 Cacna1d Phb2 Fxyd6 Sestd1 Calml3 Ptger3 Afg3l2 Akap7
Tmem38b Il13 Calca Kcng4 Kcng1 Grin2b Ucp2 Cd19 Atp1b1 Oga Bmp4 Tgfb1 Cacna2d1 F2rl3 Asph Fmr1 Mcub Heph Ngf Atp4a Stk39 Edn3 Adrb2 Snca Slc8a1
Wnk1 Atp1b2 Mir208a Mir30d Tmc1 Gjc2 Atpsckmt Abl1 Amigo1 Akap6 Fkbp1b Casq2 Fxyd5 Agtr1a Ubash3b Trpv1 Fyn P2rx4 Ager Cacng6 Chd7 Kcne3 Dmd Fxyd2 Tor2a
Kcnip3 Chp1 Ryr2 Pde4b Tmc2 P2rx5 Snta1 Coro1a Fgf14 Nos1ap Atp1a2 Hk1 Chrna4 Cav1 Gimap5 Rgs9 Fgf12 Dbi Dlg1 Gper1 Gstm2 Kcng3 Nppa Ptgdr2 Diaph1
Kcnc2 Ednra Oprk1 Fcrl5 Rem1 Cacnb3 Nos1 Ubqln1 Cd4 Pik3c2a Rgs7 Kiss1 Lime1 Akap5 Ptk2b Ubr3 Zfas1 Mir103a1 Epo Flna Ptpn6 Kcnh2 Cacna1c Pcsk9 Cbarp
Prss8 Slc26a4 Ifng Ms4a2 Adcyap1r1 Fxyd4 Camk2d Plcg1 Lyn Mettl21c Mmp9 Abcc9 Nherf2 Slc9a6 Rgs4 Dpp6 Kcnip2 Nol3 Gstm7 Psen2 Mir210 Cyba Ywhaq Sln Cacnb1
Atp2a1 Drd1 Atp1b3 Pdpk1 Mir212 Ptpn22 Rangrf Clic2 Tmbim6 Bin1 Plp1 Wnk3 Ywhae Ms4a1 Arf1 Fxyd3 Slc26a5 Slmap Stim1 Nedd4 Cxcl9 Nedd4l Lcn2 Scn5a P2rx1
Atp7a Tmem38a Cav3 Slc30a1 F2r Pde4d Tgfb2 Ahr Grin2c Pik3cg Mir208b Pln Drd3 Mir29b1 Spg7 Fxyd1 Trdn Slc25a23
